Organism: Mus musculus
Source: Mouse Genome Informatics, Mammalian Phenotype annotations of single-gene genotypes

Genes whose perturbation gives this phenotype (10):
- Cd244a (CD244 molecule A): Cd244a<tm1Kmle>/Cd244a<tm1Kmle> PMID:15356144
- Cd247 (CD247 antigen): Cd247<tm1Tks>/Cd247<tm1Tks> PMID:11123272
- Clnk (cytokine-dependent hematopoietic cell linker): Clnk<tm1Vei>/Clnk<tm1Vei> PMID:15199160; Clnk<tm1Rygo>/Clnk<tm1Rygo> PMID:16439675; Clnk<tm1Rygo>/Clnk<tm1Rygo> PMID:18203684
- Klrk1 (killer cell lectin-like receptor subfamily K, member 1): Klrk1<tm1Dhr>/Klrk1<tm1Dhr> PMID:25745066
- Rag2 (recombination activating gene 2): Rag2<tm1Fwa>/Rag2<tm1Fwa> PMID:1547487
- Rhbdd3 (rhomboid domain containing 3): Rhbdd3<tm1Caox>/Rhbdd3<tm1Caox> PMID:23610400
- Sh2d1b1 (SH2 domain containing 1B1): Sh2d1b1<tm1Vei>/Sh2d1b1<tm1Vei> PMID:16127454
- Sh2d1b2 (SH2 domain containing 1B2): Sh2d1b2<tm1Vei>/Sh2d1b2<tm1Vei> PMID:16127454
- Tbx21 (T-box 21): Tbx21<tm1Glm>/Tbx21<tm1Glm> PMID:11786644
- Tyrobp (TYRO protein tyrosine kinase binding protein): Tyrobp<tm1Lll>/Tyrobp<tm1Lll> PMID:11021532

Phenotype: increased natural killer cell mediated cytotoxicity
increased ability of directed killing of a target cell by a natural killer cell through the release of granules containing cytotoxic mediators or through the engagement of death receptors
Identifier: MP:0003080
Synonyms: competent NK cell cytolysis; enhanced NK cell cytolysis; increased natural killer cell mediated cell death; increased natural killer cell mediated cell killing; increased natural killer cell mediated cytolysis; increased natural killer-cell mediated cytolysis
Parent terms: is a abnormal natural killer cell mediated cytotoxicity
